Lymphocyte, Blood, Metastatic urothelial carcinoma
Homo sapiens, CellMarker 2.0

Cell Ontology: CL:0000542
Papers: High systemic and tumor-associated IL-8 correlates with reduced clinical benefit of PD-L1 blockade. Nature medicine 2020 (PMID 32405063)
Tissue: Blood
Condition: Metastatic urothelial carcinoma

Marker genes (3):
- CD3D (CD3 delta subunit of T-cell receptor complex): experiment (PMID 32405063)
- CD79A (CD79a molecule): experiment (PMID 32405063)
- NKG7 (natural killer cell granule protein 7): experiment (PMID 32405063)
